GO term: cadmium ion binding
Species: Macaca mulatta
Database: Gene Ontology annotations
Description: Binding to a cadmium ion (Cd).
Identifier: GO:0046870
Synonyms: cadmium binding; Cd ion binding
Parent terms: is a transition metal ion binding
Aspect: molecular function
Evidence codes: IBA biological aspect of ancestor; IEA electronic annotation

Genes annotated directly (3):
- MT3 (metallothionein 3): enables, IEA
- SLC11A2 (solute carrier family 11 member 2): enables, IEA; IBA
- F7GGJ1: enables, IEA
